Organism: Mus musculus (genes given as human orthologs)
Source: Harmonizome dataset MPO Gene-Phenotype Associations
Set type: phenotype
Association: gene-phenotype associations from phenotyping studies of knockout mice
Measurement: association by various assays depending on phenotype

Genes (132):
- ABCG1 (ATP binding cassette subfamily G member 1)
- ABL1 (ABL proto-oncogene 1, non-receptor tyrosine kinase)
- ACKR3 (atypical chemokine receptor 3)
- AHR (aryl hydrocarbon receptor)
- AIRE (autoimmune regulator)
- AMPD3 (adenosine monophosphate deaminase 3)
- APOE (apolipoprotein E)
- ARIH2 (ariadne RBR E3 ubiquitin protein ligase 2)
- ATF3 (activating transcription factor 3)
- BCL6 (BCL6 transcription repressor)
- BIN3 (bridging integrator 3)
- BLOC1S6 (biogenesis of lysosomal organelles complex 1 subunit 6)
- BPIFA1 (BPI fold containing family A member 1)
- BSG (basigin (Ok blood group))
- CARD11 (caspase recruitment domain family member 11)
- CAV1 (caveolin 1)
- CCR1 (C-C motif chemokine receptor 1)
- CD1D (CD1d molecule)
- CD44 (CD44 molecule (IN blood group))
- CD72 (CD72 molecule)
- CEBPE (CCAAT enhancer binding protein epsilon)
- CFTR (CF transmembrane conductance regulator)
- CHD2 (chromodomain helicase DNA binding protein 2)
- CISH (cytokine inducible SH2 containing protein)
- CLCA1 (chloride channel accessory 1)
- CLEC4D (C-type lectin domain family 4 member D)
- CLEC7A (C-type lectin domain containing 7A)
- CMKLR1 (chemerin chemokine-like receptor 1)
- COL1A1 (collagen type I alpha 1 chain)
- COMMD3-BMI1 (COMMD3-BMI1 readthrough)
- COX4I2 (cytochrome c oxidase subunit 4I2)
- CRLF2 (cytokine receptor like factor 2)
- CROCC (ciliary rootlet coiled-coil, rootletin)
- CSF2 (colony stimulating factor 2)
- CSF2RB (colony stimulating factor 2 receptor subunit beta)
- CTLA4 (cytotoxic T-lymphocyte associated protein 4)
- CXCR3 (C-X-C motif chemokine receptor 3)
- CYBA (cytochrome b-245 alpha chain)
- DKC1 (dyskerin pseudouridine synthase 1)
- DTX1 (deltex E3 ubiquitin ligase 1)
- DUSP1 (dual specificity phosphatase 1)
- E2F2 (E2F transcription factor 2)
- E2F3 (E2F transcription factor 3)
- EFS (embryonal Fyn-associated substrate)
- FASLG (Fas ligand)
- FBN1 (fibrillin 1)
- FCGR2B (Fc gamma receptor IIb)
- FFAR2 (free fatty acid receptor 2)
- FOXO3 (forkhead box O3)
- FOXP3 (forkhead box P3)
- GIT2 (GIT ArfGAP 2)
- GPC3 (glypican 3)
- GPR132 (G protein-coupled receptor 132)
- GPRC5A (G protein-coupled receptor class C group 5 member A)
- HCK (HCK proto-oncogene, Src family tyrosine kinase)
- HMOX1 (heme oxygenase 1)
- HOXA5 (homeobox A5)
- HPS1 (HPS1 biogenesis of lysosomal organelles complex 3 subunit 1)
- IKBKE (inhibitor of nuclear factor kappa B kinase subunit epsilon)
- IKZF1 (IKAROS family zinc finger 1)
- IL2 (interleukin 2)
- IL22 (interleukin 22)
- IL25 (interleukin 25)
- IL33 (interleukin 33)
- INPP5D (inositol polyphosphate-5-phosphatase D)
- JAM3 (junctional adhesion molecule 3)
- LAT (linker for activation of T cells)
- LEP (leptin)
- LEPR (leptin receptor)
- LGALS3 (galectin 3)
- LIPA (lipase A, lysosomal acid type)
- LPAR2 (lysophosphatidic acid receptor 2)
- LTA (lymphotoxin alpha)
- LTB4R (leukotriene B4 receptor)
- LYST (lysosomal trafficking regulator)
- MAN2A1 (mannosidase alpha class 2A member 1)
- MAP3K14 (mitogen-activated protein kinase kinase kinase 14)
- MARK2 (microtubule affinity regulating kinase 2)
- MIR155 (microRNA 155)
- MIR223 (microRNA 223)
- MMP10 (matrix metallopeptidase 10)
- MMP9 (matrix metallopeptidase 9)
- NCKAP1L (NCK associated protein 1 like)
- NDFIP1 (Nedd4 family interacting protein 1)
- NEDD4L (NEDD4 like E3 ubiquitin protein ligase)
- NFE2L2 (NFE2 like bZIP transcription factor 2)
- NFKB1 (nuclear factor kappa B subunit 1)
- NFKB2 (nuclear factor kappa B subunit 2)
- NFKBIZ (NFKB inhibitor zeta)
- NPAS3 (neuronal PAS domain protein 3)
- PRDX3 (peroxiredoxin 3)
- PRKDC (protein kinase, DNA-activated, catalytic subunit)
- PTPN6 (protein tyrosine phosphatase non-receptor type 6)
- PTPRC (protein tyrosine phosphatase receptor type C)
- PTX3 (pentraxin 3)
- RAG2 (recombination activating 2)
- RELA (RELA proto-oncogene, NF-kB subunit)
- RELB (RELB proto-oncogene, NF-kB subunit)
- RGS3 (regulator of G protein signaling 3)
- RNF128 (ring finger protein 128)
- RORA (RAR related orphan receptor A)
- RUNX1 (RUNX family transcription factor 1)
- RUNX3 (RUNX family transcription factor 3)
- SCARA5 (scavenger receptor class A member 5)
- SERPINB1 (serpin family B member 1)
- SFTPA1 (surfactant protein A1)
- SFTPD (surfactant protein D)
- SH3BP2 (SH3 domain binding protein 2)
- SHARPIN (SHANK associated RH domain interactor)
- SIGLEC8 (sialic acid binding Ig like lectin 8)
- SIRT1 (sirtuin 1)
- SMAD9 (SMAD family member 9)
- SPTA1 (spectrin alpha, erythrocytic 1)
- TANK (TRAF family member associated NFKB activator)
- TGFB1 (transforming growth factor beta 1)
- THBS1 (thrombospondin 1)
- TIMP1 (TIMP metallopeptidase inhibitor 1)
- TIPE2 (TNF alpha induced protein 8 like 2)
- TK1 (thymidine kinase 1)
- TLR4 (toll like receptor 4)
- TLR5 (toll like receptor 5)
- TNF (tumor necrosis factor)
- TNFRSF1A (TNF receptor superfamily member 1A)
- TNFRSF1B (TNF receptor superfamily member 1B)
- TOMM5 (translocase of outer mitochondrial membrane 5)
- TP53 (tumor protein p53)
- TRAF4 (TNF receptor associated factor 4)
- UACA (uveal autoantigen with coiled-coil domains and ankyrin repeats)
- USP25 (ubiquitin specific peptidase 25)
- VIP (vasoactive intestinal peptide)
- WWTR1 (WW domain containing transcription regulator 1)
- ZAP70 (zeta chain of T cell receptor associated protein kinase 70)

Gene list: lung inflammation
Link: http://www.informatics.jax.org/searches/Phat.cgi?id=MP:0001861
